# KEGG_MEDICUS_REFERENCE_NETRIN_1_ATTRACTIVE_SIGNALING

Organism: Homo sapiens
Source: MSigDB 2026.2.Hs, KEGG MEDICUS pathways

Pathway Definition from KEGG: NTN1 == DCC -> (PTK2,PLCG,(NCK1,PAK1)). Netrin-1 attractive signaling. Pathway ID: N01940. Pathway type: Reference. Pathway class: nt06546 IgSF CAM signaling.

Members (7):
- DCC (DCC netrin 1 receptor)
- NCK1 (NCK adaptor protein 1)
- NTN1 (netrin 1)
- PAK1 (p21 (RAC1) activated kinase 1)
- PLCG1 (phospholipase C gamma 1)
- PLCG2 (phospholipase C gamma 2)
- PTK2 (protein tyrosine kinase 2)

Exact source: N01940
